Organism: Homo sapiens
Source: Enrichr library DSigDB
Set type: genes related to a drug: targets, kinase assay hits, perturbation signatures and literature links
Resource: http://tanlab.ucdenver.edu/DSigDB/DSigDBv1.0/

Genes (22):
REN PRKCD PRKCA HSPB1 PPARG CYP2C9 TDP1 CYP2D6 CYP3A4 AKR1B10 IL1B HSD11B1 PRKCB HRAS AKR1C3 NR3C1 CSF2 AKR1C4 AKR1C2 AKR1C1 CYP2C19 POLK

Set: GLYCYRRHETINIC ACID CTD 00006045
